Gene set: human cytomegalovirus and map kinase pathways
Species: Homo sapiens
Database: Harmonizome dataset Biocarta Pathways
Link: http://cgap.nci.nih.gov/Pathways/BioCarta/h_hcmvPathway
Set type: pathway
Association: protein-pathway associations from curated pathways
Measurement: association by literature curation

Genes (16):
AKT1, CREB1, MAP2K1, MAP2K2, MAP2K3, MAP2K6, MAP3K1, MAPK1, MAPK14, MAPK3, PDPK1, PIK3CA, PIK3R1, RB1, RELA, SP1
